Curated Gene Ontology annotations of one organism
Evidence codes: EXP inferred from experiment; IC inferred by curator; IDA direct assay; IPI physical interaction; ISS sequence or structural similarity

EKC/KEOPS complex (cellular component, GO:0000408)
- kae1 (tRNA N6-adenosine threonylcarbamoyltransferase): part of, IDA PMID:23258706; part of, IDA PMID:23945934
- bud32 (KEOPS complex subunit Bud32): part of, IDA PMID:23258706; part of, IDA PMID:23945934
- cgi121 (KEOPS complex subunit Cgi121): part of, IDA PMID:23258706; part of, IDA PMID:23945934
- pcc1 (KEOPS complex subunit Pcc1): part of, IDA PMID:23258706; part of, IDA PMID:23945934

cytoplasm (cellular component, GO:0005737)
- PYRAB04690 (Deglycase PYRAB04690): located in, ISS
- PYRAB15770 (tRNA (cytidine(56)-2'-O)-methyltransferase): located in, IC PMID:15987815
- ogt (Methylated-DNA--protein-cysteine methyltransferase): located in, ISS
- glnA (Glutamine synthetase): located in, ISS
- bud32: located in, ISS
- PYRAB14380 (GPN-loop GTPase PAB0955): located in, ISS
- apbA (2-dehydropantoate 2-reductase): located in, ISS
- nadB (L-aspartate oxidase): located in, ISS

proteasome core complex, alpha-subunit complex (cellular component, GO:0019773)
- psmA (Proteasome subunit alpha): part of, ISS

proteasome core complex, beta-subunit complex (cellular component, GO:0019774)
- psmB2 (Proteasome subunit beta 2): part of, ISS

RNA catabolic process (biological process, GO:0006401)
- rnj (Ribonuclease J): involved in, IDA PMID:20375016

glycerol metabolic process (biological process, GO:0006071)
- glpK (Glycerol kinase): involved in, ISS

rRNA methylation (biological process, GO:0031167)
- PYRAB11450 (23S rRNA (uracil(747)-C(5))-methyltransferase): involved in, IDA PMID:21051506

regulation of catalytic activity (biological process, GO:0050790)
- cgi121: involved in, IDA PMID:23945934

tRNA methylation (biological process, GO:0030488)
- taw22 (tRNA (guanine(37)-N(1))/4-demethylwyosine(37)-methyltransferase Taw22): involved in, IDA PMID:20382657
- PYRAB06230 (tRNA (cytosine(49)-C(5))-methyltransferase): involved in, IDA PMID:17470432
- PYRAB10780 (tRNA (uracil(54)-C(5))-methyltransferase): involved in, IDA PMID:18069966
- trm5b (tRNA (guanine(37)-N(1))-methyltransferase Trm5b): involved in, IDA PMID:20382657

tRNA nucleoside ribose methylation (biological process, GO:0002128)
- PYRAB15770: involved in, IDA PMID:15987815

tRNA processing (biological process, GO:0008033)
- trmG10 (tRNA (guanine(10)-N2)-dimethyltransferase): involved in, IDA PMID:15210688

tRNA threonylcarbamoyladenosine modification (biological process, GO:0002949)
- kae1: involved in, IDA PMID:23258706
- bud32: involved in, IDA PMID:23258706
- sua5 (Threonylcarbamoyl-AMP synthase): involved in, IDA PMID:23258706
- cgi121: involved in, IDA PMID:23258706
- pcc1: involved in, IDA PMID:23258706

(S)-2-(5-amino-1-(5-phospho-D-ribosyl)imidazole-4-carboxamido) succinate lyase (fumarate-forming) activity (molecular function, GO:0070626)
- purB (Adenylosuccinate lyase): enables, ISS

2-dehydropantoate 2-reductase activity (molecular function, GO:0008677)
- apbA: enables, ISS

3'-5' DNA helicase activity (molecular function, GO:0043138)
- hel308 (ATP-dependent DNA helicase Hel308): enables, EXP PMID:34206878

5'-3' RNA exonuclease activity (molecular function, GO:0004534)
- rnj: enables, IDA PMID:20375016

ATP hydrolysis activity (molecular function, GO:0016887)
- PYRAB11420 (Putative adenylate kinase): enables, EXP PMID:24823650
- bud32: enables, IDA PMID:23945934

D-aminoacyl-tRNA deacylase activity (molecular function, GO:0051499)
- dtdA (D-aminoacyl-tRNA deacylase): enables, EXP PMID:17251192; enables, EXP PMID:16844682

D-tyrosyl-tRNA(Tyr) deacylase activity (molecular function, GO:0051500)
- dtdA: enables, EXP PMID:16844682; enables, EXP PMID:17251192

GTPase activity (molecular function, GO:0003924)
- PYRAB14380: enables, IDA PMID:17468740

L-aspartate oxidase activity (molecular function, GO:0008734)
- nadB: enables, ISS

N6-(1,2-dicarboxyethyl)AMP AMP-lyase (fumarate-forming) activity (molecular function, GO:0004018)
- purB: enables, ISS

RNA binding (molecular function, GO:0003723)
- fttA (Transcription termination factor FttA): enables, IDA PMID:23222134

RNA endonuclease activity (molecular function, GO:0004521)
- fttA: enables, IDA PMID:23222134

RNA exonuclease activity (molecular function, GO:0004532)
- fttA: enables, IDA PMID:23222134

RNA ligase (GTP) activity (molecular function, GO:0170057)
- rtcB (tRNA-splicing ligase RtcB): enables, ISS

aldehyde ferredoxin oxidoreductase activity (molecular function, GO:0033726)
- aor (Tungsten-containing aldehyde ferredoxin oxidoreductase): enables, ISS

asparaginase activity (molecular function, GO:0004067)
- PYRAB02120 (Plant-type L-asparaginase): enables, EXP PMID:34076169

glutamine synthetase activity (molecular function, GO:0004356)
- glnA: enables, ISS

glycerol kinase activity (molecular function, GO:0004370)
- glpK: enables, ISS

glycine-tRNA ligase activity (molecular function, GO:0004820)
- glyS (Glycine--tRNA ligase): enables, ISS

homocitrate synthase activity (molecular function, GO:0004410)
- PYRAB04360 (Homocitrate synthase): enables, ISS

identical protein binding (molecular function, GO:0042802)
- nucS (Endonuclease NucS): enables, IPI with UniProtKB:Q9V2E8 PMID:19609302

methylated-DNA-[protein]-cysteine S-methyltransferase activity (molecular function, GO:0003908)
- ogt: enables, ISS

protein binding (molecular function, GO:0005515)
- pcn (DNA polymerase sliding clamp): enables, IPI with UniProtKB:Q9V2E8 PMID:19609302
- nucS: enables, IPI with UniProtKB:Q9UYX8 PMID:19609302
- gatE (Glutamyl-tRNA(Gln) amidotransferase subunit E): enables, IPI with UniProtKB:Q9V0T9 PMID:16216574
- gatD (Glutamyl-tRNA(Gln) amidotransferase subunit D): enables, IPI with UniProtKB:Q9V0U0 PMID:16216574

protein deglycase activity (molecular function, GO:0036524)
- PYRAB04690: enables, ISS

protein dimerization activity (molecular function, GO:0046983)
- glyS: enables, ISS

rRNA (uridine-C5-)-methyltransferase activity (molecular function, GO:0070041)
- PYRAB11450: enables, IDA PMID:21051506

single-stranded RNA binding (molecular function, GO:0003727)
- kae1: enables, IDA PMID:23258706

tRNA (adenine(57)-N1)/(adenine(58)-N1)-methyltransferase activity (molecular function, GO:0043827)
- trmI (tRNA (adenine(57)-N(1)/adenine(58)-N(1))-methyltransferase TrmI): enables, IDA PMID:14739239

tRNA (cytidine-N5)-methyltransferase activity (molecular function, GO:0016428)
- PYRAB06230: enables, IDA PMID:17470432

tRNA (guanine(10)-N2)-methyltransferase activity (molecular function, GO:0160102)
- trmG10: enables, IDA PMID:15210688

tRNA (guanine(37)-N1)-methyltransferase activity (molecular function, GO:0052906)
- taw22: enables, IDA PMID:20382657; enables, EXP PMID:27852927
- trm5b: enables, IDA PMID:20382657

tRNA (uracil(54)-C5)-methyltransferase activity, S-adenosyl methionine-dependent (molecular function, GO:0030697)
- PYRAB10780: enables, IDA PMID:18069966

tRNA binding (molecular function, GO:0000049)
- PYRAB06230: enables, IDA PMID:17470432
- kae1: enables, IDA PMID:23258706
- sua5: NOT enables, IDA PMID:23258706

tRNA methyltransferase activity (molecular function, GO:0008175)
- PYRAB15770: enables, IDA PMID:15987815

Organism: Pyrococcus abyssi GE5
